Myd88 (myeloid differentiation primary response gene 88)
Mus musculus, RegNetwork

Targets (21):
- Ifna12 (interferon alpha 12)
- Il6 (interleukin 6)
- Ifna15 (interferon alpha 15)
- Cxcl1 (C-X-C motif chemokine ligand 1)
- Ifna2 (interferon alpha 2)
- Il12a (interleukin 12a)
- Ifnb1 (interferon beta 1, fibroblast)
- Ifna1 (interferon alpha 1)
- Ifna14 (interferon alpha 14)
- Ifna5 (interferon alpha 5)
- Il12b (interleukin 12b)
- Ifna9 (interferon alpha 9)
- Ifna13 (interferon alpha 13)
- Ifna6 (interferon alpha 6)
- Ifnab (interferon alpha B)
- Il1b (interleukin 1 beta)
- Ifna4 (interferon alpha 4)
- Tnf (tumor necrosis factor)
- Cxcl2 (C-X-C motif chemokine ligand 2)
- Ifna11 (interferon alpha 11)
- Ifna7 (interferon alpha 7)
